Charcot-Marie-Tooth disease type 2
Danio rerio, Alliance of Genome Resources disease annotations

A Charcot-Marie-Tooth disease characterized by abnormalities in the axon of the peripheral nerve cell.

Identifier: DOID:0050539
Synonyms: Charcot-Marie-Tooth disease, type II; Charcot-Marie-Tooth, type 2; hereditary motor and sensory neuropathy Guadalajara neuronal type; hereditary motor and sensory neuropathy Okinawa type; hereditary motor and sensory neuropathy type 2; hereditary motor and sensory neuropathy type II
Parent terms: is a Charcot-Marie-Tooth disease
Child terms with annotated genes: Charcot-Marie-Tooth disease axonal type 2JJ (1); Charcot-Marie-Tooth disease type 2KK (1); Charcot-Marie-Tooth disease type 2B1 (1); Charcot-Marie-Tooth disease type 2J (1); Charcot-Marie-Tooth disease type 2I (1); Charcot-Marie-Tooth disease type 2B (1); Charcot-Marie-Tooth disease type 2R (2); Charcot-Marie-Tooth disease, axonal type 2W (1); Charcot-Marie-Tooth disease axonal type 2F (1); Charcot-Marie-Tooth disease type 2D (1); Charcot-Marie-Tooth disease type 2E (2); Charcot-Marie-Tooth disease axonal type 2K (3); Charcot-Marie-Tooth disease type 2Y (2); Charcot-Marie-Tooth disease axonal type 2P (1); Charcot-Marie-Tooth disease axonal type 2Q (1); Charcot-Marie-Tooth disease axonal type 2S (1); Charcot-Marie-Tooth disease axonal type 2U (1); Charcot-Marie-Tooth disease axonal type 2L (5); Charcot-Marie-Tooth disease axonal type 2O (1); Charcot-Marie-Tooth disease axonal type 2X (1); Charcot-Marie-Tooth disease axonal type 2N (1); Charcot-Marie-Tooth disease axonal type 2V (1); Charcot-Marie-Tooth disease type 2B2 (1); Charcot-Marie-Tooth disease axonal type 2Z (1); Charcot-Marie-Tooth disease axonal type 2C (2); autosomal dominant distal hereditary motor neuronopathy 2 (5); Charcot-Marie-Tooth disease type 2DD (9); Charcot-Marie-Tooth disease type 2EE (1); Charcot-Marie-Tooth Disease, Type 2A (4)
Evidence codes: IEA electronic annotation; TAS traceable author statement

Associated genes (9):
- rab7b (RAB7b, member RAS oncogene family): implicated via orthology, IEA based on Rab7 (Dme)
- cox18 (cytochrome c oxidase assembly factor COX18): implicated via orthology, IEA based on COX18 (Hsa)
- mfn1a (mitofusin 1a): implicated via orthology, IEA based on Marf (Dme)
- mfn2 (mitofusin 2): implicated, TAS PMID:20951042 | implicated via orthology, IEA based on MFN2 (Hsa), Marf (Dme)
- rab7a (RAB7a, member RAS oncogene family): implicated via orthology, IEA based on RAB7A (Hsa), Rab7 (Dme)
- dars2 (aspartyl-tRNA synthetase 2, mitochondrial): implicated via orthology, IEA based on DARS2 (Hsa)
- zgc:100918 (zgc:100918): implicated via orthology, IEA based on Rab7 (Dme)
- gars1 (glycyl-tRNA synthetase 1): implicated, TAS (s266) PMID:27008886 | implicated via orthology, IEA based on GlyRS (Dme)
- mfn1b (mitofusin 1b): implicated via orthology, IEA based on Marf (Dme)

Further genes annotated to more specific terms (42):
aars1, arhgap19, atp1a1a.1, atp1a1a.2, atp1a1a.3, atp1a1a.4, atp1a1a.5, atp1a1b, atp1a2a, atp1a3a, atp1a3b, bag3, cryaa, cryaba, cryabb, dhtkd1, dync1h1, gdap1, hars, hspb1, hspb2, hspb8, ighmbp2, jph1a, jph1b,
kif1b, lmna, lrsam1, mars1, morc2, mpv17, mpz, naglu, nefla, neflb, pnkp, spg11, trim2a, trim2b, trpv4, vcp, zgc:136908
